chr1 24884066 24921217
Arabidopsis thaliana, miEAA, miRBase Cluster precursor

microRNAs (3):
ath-MIR157a, ath-MIR163, ath-MIR157b
